Organism: Drosophila melanogaster
Source: Alliance of Genome Resources disease annotations
Evidence codes: IEA electronic annotation

Associated genes (1):
- Eaat2 (Excitatory amino acid transporter 2): implicated, CEA (TI{CRIMIC.TG4.2}Eaat2<CR00503-TG4.2>) PMID:38416643 | implicated via orthology, IEA based on SLC1A2 (Hsa), slc1a2b (Dre)

Disease: developmental and epileptic encephalopathy 41
A developmental and epileptic encephalopathy characterized by onset in the first days or weeks of life of seizures, severely impaired psychomotor development, and brain anomalies including delayed myelination, thin corpus callosum, and cerebral atrophy that has material basis in heterozygous mutation in the SLC1A2 gene on chromosome 11p13.
Identifier: DOID:0080442
Synonyms: DEE41; early infantile epileptic encephalopathy 41; EIEE41; SLC1A2-related condition
Parent terms: is a early infantile epileptic encephalopathy; is a autosomal dominant disease; is a developmental and epileptic encephalopathy
